# MITF (melanocyte inducing transcription factor) (part 1 of 4)

Organism: Homo sapiens
Source: UniBind robust binding sites
Method: ChIP-seq peaks with a well-placed motif match, within 1000 bases of a transcription start site; from most of the collection's experiments

Genes with a site, most supported first (12166):
AGTRAP CLCN6 MTHFR RRAGC RRAGC-DT UBAP2L LTAP1 UBE2Q1 KLHL12 ZC3H11A ZBED6 BROX AIDA EPC1 EPC1-AS1 ENSG00000233825 SUPV3L1 HPS5 GTF2H1 COMMD9 KAT5 RAD9A LAMTOR1 PICALM VPS11
LOC124902769 CCNT1 EIF4B TBC1D30 GNS ENSG00000288591 VPS33A ENSG00000256861 ZNF84 ZNF84-DT OSGEP APEX1 ZFYVE26 HEXA HEXA-AS1 ENSG00000260729 LOC101929408 CLN3 ENSG00000261832 SPNS1 ENSG00000261067 STX4 RSPRY1 PSME3IP1 DVL2
DRC3 TOM1L2 USP32 ACOX1 TEN1 TEN1-CDK3 CATSPERD LONP1 MCOLN1 AC022146.2 ILF3 ILF3-DT QTRT1 TNPO2 HACL2 WDR62 THAP8 PLD3 C19orf47 SNRPA ACTMAP SAE1 ARFGEF2 MORC2 TUG1
RAB5A EFHB DENND6A DENND6A-DT ATP6V1A NAA50 AC108693.2 SLC33A1 ENSG00000284952 LOC105374174 RIMOC1 AFF4 AFF4-DT CDKL3 UBE2B ENSG00000273345 SLC36A1 ZNF292 LOC124901355 GET4 AP5Z1 GNB2 ENSG00000228393 HBP1 LACTB2
XKR9 ENSG00000285579 SLC25A32 DCAF13 EIF3E EMC2 NSMCE2 WASHC5 UBAP2 ENSG00000288949 TRMO AL499604.1 ATP6V1G1 RC3H2 NUP188 DOLK MRPS2 PIERCE1 RRAGB GLA HNRNPH2 UBE4B DNAJC16 DHDDS DNAJC8
RBBP4 TSLIG1 THRAP3 UTP11 PPT1 ZMYND12 PPCS RBM15 RBM15-AS1 PIP5K1A PMVK AL451085.1 ENSG00000289593 TADA1 RAB3GAP2 SIRT1 VPS26A MICU1 TAF6L AP001160.2 ENSG00000289883 RPUSD4 SIRAL1 SLC38A2 SLC38A2-AS1
DIP2B BLOC1S1 ENSG00000258311 STAT6 PIP4K2C CDK4 MIRLET7I LINC01465 MIRLET7IHG AC048341.2 OSBPL8 ENSG00000257526 UQCC6 PWP1 ERP29 TMEM116 DDX54 RITA1 PLBD2 FNDC3A LAMP1 PIP4P1 PNP CHMP4A ENSG00000254692
ALDH6A1 LIN52 GTF2A1 GTF2A1-AS1 SERF2 CLCN7 NTHL1 TSC2 AMDHD2 ALG1 HAPSTR1 UQCRC2 AC092119.2 ATP6V0D1 ATP6V0D1-DT WWP2 VAC14 KIAA0513 ENSG00000289551 ZC3H18 ENSG00000289151 GALNS TRAPPC2L ENSG00000215067 RNASEK
GABARAP ENSG00000279641 SNHG29 ENSG00000277108 FLCN ENSG00000264187 NAGLU ENSG00000266929 FAM117A MRPL27 EME1 CLTC AC091271.1 GNA13 GAA ASPSCR1 OSBPL1A DYM PTBP1 TIMM13 RPL36 HSD11B1L MICOS13 ENSG00000167774 RPS28
NDUFA7 ENSG00000167807 FDX2 DHPS ENSG00000285589 GIPC1 RELB TRAPPC6A BLOC1S3 NAPA BAX HS1BP3 ZNF512 ENSG00000259080 LNPK HNRNPA3 AC079305.3 MIR4444-1 WDR75 ENSG00000288866 CFLAR-AS1 CYP20A1 ENSG00000289294 DHX35 ENSG00000261431
AL023803.3 VPS26C AP001412.1 TOM1 AL008635.1 Z95114.4 SGO1 ENSG00000231304 HSPBAP1 RAB7A U2SURP U2SURP-AS1 EIF4G1 MED28 MED28-DT WDR19 ENSG00000249207 GUF1 COMMD8 LOC107986277 HNRNPD ENSG00000272677 FAM13A SUB1 FNIP1
ENSG00000273217 ENSG00000279584 ANKHD1 ANKHD1-EIF4EBP3 DCTN4 ATP6V0E1 PHF3 CEP162 TNFAIP3 ENSG00000237499 IGF2R DNAAF5 EIF3B NUDCD3 MAGI2-AS3 AHCYL2 LINC-PINT ATP6V1H SNX16 LINC02235 ZNF706 ATP6V1C1 AP003550.1 PHF20L1 LINC02851
TOPORS TZMP1 ENSG00000288684 RN7SKP114 CDK20 TEX10 TBC1D13 USP9X KDM6A CLCN5 FMR1 FMR1-AS1 ENSG00000274086 DFFA ZBTB40 SRRM1 STMN1 MIR3917 SPOCD1 ZMYM6 ZMYM1 ENSG00000271741 AL596257.1 RLF ATP6V0B
ENSG00000285649 CDKN2C FAF1 CC2D1B AL513218.2 COA7 DEPDC1 DEPDC1-AS1 SLC44A3-AS1 CIMAP3 INKA2 INKA2-AS1 SLC16A1 ENSG00000226419 POLR3C RNF115 ADAR MIR9-1HG ENSG00000230124 RGL1 ENSG00000228067 ENSG00000227925 LINC01703 TOMM20 LGALS8
LGALS8-AS1 RPL7AP82 FBH1 COMMD3 COMMD3-BMI1 ENKUR THNSL1 ARHGAP12 MARCHF8 WASHC2C ENSG00000290460 C10orf53 OGDHL WASHC2A WASHC2EP SGMS1 ENSG00000226200 NRBF2 CCAR1 DNAJB12 COMTD1 RNLS ENSG00000289952 TNKS2 TNKS2-DT
HPS1 HPS1-AS1 ENSG00000289758 SLF2 AL138762.1 LZTS2 LOC102724351 SMNDC1 CACUL1 EIF3A ENSG00000289126 SEC23IP RNU6-728P TPP1 AC091564.6 PRMT3 CELF1 MTCH2 TMEM258 FEN1 MIR611 SLC3A2 NAA40 ENSG00000290057 UVRAG
ENSG00000255507 CUL5 AP003307.1 USP28 FOXM1 RHNO1 COPS7A ENSG00000288814 M6PR ENSG00000255968 CCDC91 AC022364.1 MAP3K12 MIR615 ENSG00000144785 CNPY2 DDIT3 PPM1H Y_RNA ENSG00000256083 RAB21 SLC6A15 ATP2B1 ATP2B1-AS1 SOCS2
SOCS2-AS1 AMDHD1 CCDC38 UTP20 TDG ENSG00000288744 GIT2 RBM19 SPPL3 ENSG00000286493 C12orf43 ORAI1 SBNO1 SBNO1-AS1 MIR8072 LATS2 MIPEP PCOTH SPART-AS1 SPART RCBTB1 SUPT16H LOC107984643 BCL2L2 NRL
SDR39U1 ENSG00000258744 CFL2 PPP2R3C PRORP ENSG00000258790 KLHL28 TOGARAM1 PRPF39 PRPF39-DT BMP4 SLC38A6 ADCK1 AL118558.3 ENSG00000289482 SLC12A6 GPR176 GPR176-DT LOC105370791 LOC105370802 SPG21 CLN6 ENSG00000260007 NPTN SCAPER
LOC128071545 CPEB1 CPEB1-AS1 FAM169BP ENSG00000260702 TSR3 GNPTG HAGH FAHD1 CDIP1 UBN1 GLYR1 NAGPA RBBP6 MAPK3 ENSG00000260909 NUP93 CMTR2 LOC102723786 CMC2 CENPN ENSG00000286221 HSDL1 DNAAF1 ZNF778-DT
SMCR8 TOP3A MYO18A LRRC37B ENSG00000264300 NR1D1 ENSG00000261514 HDAC5 CCDC43 ENSG00000279879 NMT1 DCAKD HOXB7 TRIM25 AC015912.3 SCPEP1 MED13 ENSG00000289293 BPTF AMZ2 AC005332.4 ENSG00000290793 WBP2 LINC03048 MAFG
MILIP MYL12A AP005329.3 TRAPPC8 AC009831.1 MAPRE2 DIPK1C FAM174C HNRNPM ENSG00000279827 ACP5 CALR MAP1S RAB3A GDF15 ZNF507 ENSG00000289845 HSD17B14 ZNF324 COLEC11 SLC35F6 MPV17 SRBD1 SOCS5 ENSG00000222005
HK2 HK2-DT TGFBRAP1 LINC02572 ENSG00000286957 OSGEPL1 OSGEPL1-AS1 STK17B CCNYL1 ATIC CNPPD1 MFF MFF-DT GIGYF2 HDAC4 HDAC4-AS1 CAPN10 CAPN10-DT LINC01730 KAT14 PET117 GZF1 PHF20 STK4 STK4-DT
CTSA NEURL2 YTHDF1 AP001432.1 DYRK1A AP001437.1 AP001437.2 PDXK CSTB HMOX1 FOXRED2 ATF4 ENSG00000144455 CLASP2 XYLB SLC25A38 AC104850.2 AC006058.3 SLC25A26 SLC35A5 ATG3 LRRC58 BTNL12P SLC25A36 HPS3
RNF13 SSR3 VPS8 MIR548AQ LINC02028 UBA6-DT RCHY1 THAP6 HELQ MRPS18C MTND5P5 UBE2D3 CISD2 CAMK2D LINC02615 NPY1R SREK1 AC025442.1 PAM LOC105379130 FAM13B ENSG00000246323 DUSP1 LOC105377730 CPEB4
LOC105374971 ENSG00000260455 GMNN ENSG00000216331 ZNF322 SNRPC FKBP5 MTCH1 CCND3 DNPH1 SLC35B2 COX7A2 PRDM1 CD164 AL359711.2 NT5DC1 LOC124901385 AL355881.1 RAET1K DCPH1 RMND1 SNX8 ARL4A ENSG00000271253 ETV1
SNX13 ENSG00000279048 GPNMB VPS41 C7orf25 SLC25A13 ZNF789 GIGYF1 VGF NAMPT NAMPT-AS1 SLC37A3 LINC01003 INSIG1 INSIG1-DT MTUS1 PCM1 ATP6V1B2 BNIP3L SDAD1P1 LINC03042 RDH10-AS1 ENSG00000251003 TSNARE1 AC134682.1
RIC1 INCR1 KDM4C NFX1 CKS2 CENPP NOL8 PTCH1 ZNF367 AL133477.2 SLC31A2 TRUB2 COQ4 NTMT1 GPR143 RAB9A ENSG00000270069 CHIC1 MAP2K4P1 CHM ARMCX6 AL035427.1 AL035427.2 MTM1 GNB1
TNFRSF14 KCNAB2 RPL22 CTNNBIP1 AL357140.4 ENSG00000235084 ENSG00000237301 ENSG00000186301 CROCCP2 CROCC OTUD3 SH2D5 AL663074.1 HNRNPR PITHD1 HMGCL MIR4425 TRIM63 GPATCH3 YTHDF2 EPB41 KHDRBS1 NHSL3 SMIM12 COL8A2
TRAPPC3 MRPS15 SNIP1 CAP1 YBX1 ENSG00000285728 UROD HECTD3 PRDX1 AKR1A1 TTC39A KTI12 AL445685.1 ENSG00000285839 TACSTD2 NFIA PGM1 CACHD1 GNG12-AS1 WLS PTGER3 ZZZ3 FUBP1 PRKACB ENSG00000271576
DNASE2B MCOLN3 PKN2-AS1 GTF2B EVI5 PSRC1 CHI3L2 DENND2D DDX20 LOC101928718 NRAS AL136376.1 LINC01762 APH1A C1orf54 CTSK C2CD4D DENND4B ENSG00000289935 MSTO1 AL353807.2 DAP3 YY1AP1 RIT1 GLMP
ETV3 ENSG00000203307 SLC19A2 Z99572.1 FMO4 PRRC2C PRDX6-AS1 SOAT1 STX6 GLUL ARPC5 RGS2 PPP1R12B PPFIA4 ELK4 RAB29 AC119673.1 ENSG00000224260 BATF3 ESRRG LYPLAL1 LYPLAL1-DT RPL7AP81 COQ8A HEATR1
AL359259.1 IDI2-AS1 WDR37 ANKRD16 LINC00707 ENSG00000285988 LINC02643 OTUD1 AL512603.2 AL356113.1 PDSS1 SELENOOLP ENSG00000279212 MTPAP AL157387.1 LINC00839 ZNF33B LOC105378268 HNRNPF ERCC6 PRKG1-AS1 HERC4 TYSND1 P4HA1 DNAJC9
DNAJC9-AS1 ENSG00000288559 USP54 ADK ZNF503 ZNF503-AS2 AL583852.1 PRXL2A TSPAN14 RGR CCSER2 RPL7AP8 SHLD2 GLUD1 IFIT3 PANK1 PANK1-AS1 RPP30 PPP1R3C ENSG00000273497 PLCE1-AS1 PI4K2A COX15 CUTC ENSG00000285932
SCD ENSG00000231188 OLMALINC ENSG00000289301 SFXN3 PDZD7 FBXW4 AC010789.2 HPS6 PPRC1 SLC68A1 TRIM8 CNNM2 LOC107984265 SLK ENSG00000289744 CFAP43 DENND10 BUB3 DHX32 C10orf90 ENSG00000289568 ZNF195 PPFIBP2 PIK3C2A
DEPDC7 FAM180B SELENOH ENSG00000254732 RN7SKP192 PRPF19 ENSG00000257052 CPSF7 SDHAF2 ENSG00000256591 UBXN1 SNHG1 SNORD25 SNORD26 RTN3 ARL2 ARL2-SNX15 ENSG00000279243 AP000769.6 SNX32 CTSF PC NDUFV1 NDUFV1-DT CHKA
ENSG00000255236 SPCS2 XRRA1 ENSG00000255136 ENSG00000288853 DLG2 TMEM126B TYR SNRPGP16 CEP57 NPAT ATM SIK3 AP000936.1 HINFP SC5D RIMKLB CDKN1B APOLD1 ATF7IP ENSG00000244573 ENSG00000290040 AC022509.3 TM7SF3 MED21
PLEKHA8P1 ANO6 SLC38A4-AS1 RHEBL1 SLC11A2 NR4A1 SLC61A1 HOXC13 HOXC13-AS HOXC5 CD63 CD63-AS1 DNAJC14 TMEM198B PMEL CS ENSG00000257303 LOC128125814 MBD6 DPY19L2 TBK1 AC135279.4 RASSF3-AS1 SLC35E3 LOC102724680
ALX1 LOC101059974 LINC02391 SNRPF SNRPF-DT TXNRD1 ALDH1L2 WASHC4 PRDM4 SSH1 USP30 PTPN11 LINC01234 AC009803.2 SPRING1 RNFT2 FBXW8 PEBP1 GCN1 AC003982.1 KDM2B DDX55 ENSG00000280117 AC122688.5 ENSG00000256906
EP400P1 ENSG00000236617 IL17D AL161772.1 MIPEPP3 LOC101928764 LINC00327 GTF3A LINC00426 USPL1 HMGB1 BRCA2 ZAR1L STARD13 AL627232.1 CCDC169 CCDC169-SOHLH2 WBP4 RGCC AKAP11 CCDC122 LACC1 ENSG00000230731 NUFIP1 GPALPP1
SUCLA2 SUCLA2-AS1 MED4 CDADC1 ENSG00000288743 SETDB2 KPNA3 AL136301.1 DHRS12 ENSG00000231856 DCT ANKRD10 AL442128.2 TUBGCP3 CHAMP1 SLC7A7 PABPN1 IRF9 AL161663.2 DNAAF2 ENSG00000214900 DMAC2L TIMM9 KIAA0586 PCNX4
PCNX4-DT PPM1A ENSG00000258556 HIF1A ENSG00000258777 ZBTB25 ZBTB1 MAX RAD51B CIPC ENSG00000259164 DGLUCY ATXN3 FMN1 NOP10 NUTM1 CCDC32 TMEM87A GANC CAPN3 SPG11 SLC24A5 ENSG00000259712 ATOSA ENSG00000287500
RAB27A ADAM10 ENSG00000286897 MINDY2 MINDY2-DT VPS13C ENSG00000259251 HACD3 TIPIN SMAD3 RNU6-1 PARP6 ENSG00000275527 COX5A RPP25 COMMD4 MINAR1 ZFAND6 C15orf40 ENSG00000260608 ENSG00000288850 RNU7-195P RHCG AC103739.2 ENSG00000287191
LINS1 PGAP6 RPL23AP5 WDR90 ENSG00000228201 ENSG00000215154 LOC652276 KCTD5 ENSG00000279901 ZNF263 GRIN2A MIR193BHG VPS35L ENSG00000263237 ENSG00000291073 ENSG00000258186 METTL9 AC005632.3 POLR3E USP31 GGA2 AC133552.5 ATXN2L AC145285.6 MAZ
AC009133.2 ENSG00000280607 TMEM219 SEPHS2 BCKDK VPS35 ORC6 HDIP1 NUP93-DT HERPUD1 NLRC5 CFAP20 ENSG00000260927 SLC38A7 DUS2 DDX28 NFATC3 TANGO6 CFDP1 AC009163.7 RNA5SP432 AC040169.4 ENSG00000267048 GLOD4 MRM3
CAMKK1 RABEP1 SHBG SAT2 AC015908.3 PLD6 ENSG00000280198 PRPSAP2 ENSG00000289213 ALDH3A2 AKAP10 ZNF207 MIR632 ENSG00000267321 SYNRG AC243585.2 RPL19 KRTAP4-6 MLX BECN1 PSME3 MIR6781 DUSP3 GRN EFTUD2
DNAAF19 EFCAB13 ENSG00000263293 TBKBP1 H1-9P NME1-NME2 NME1 MBTD1 UTP18 ENSG00000263096 DGKE C17orf67 MSI2 RNU1-108P TRIM37 LOC124904039 SNORD104 SNHG25 SNORA50C ENSG00000281311 AMZ2P1 FDXR MRPL58 USP36 C1QTNF1
AC116025.2 MCRIP1 ARHGDIA AC129510.1 NARF NARF-AS2 AC124283.1 GAPLINC ARHGAP28 ANKRD12 NDUFV2-AS1 GNAL AP005137.2 ENSG00000279962 RNMT MIMS1 RMC1 TAF4B ELP2 SLC39A6 ENSG00000288917 LOC124904288 EPG5 MRO TXNL1
ATP8B1-AS1 ATP8B1 AC064801.1 BCL2 AC090338.1 ADNP2 DAZAP1 AC012615.1 ADAT3 SCAMP4 ZNF555 ENSG00000288906 NFIC EEF2 PIAS4 CHAF1A DUS3L RFX2 CRB3 ENSG00000267082 PRKCSH ODAD3 GET3 RAD23A PKN1
MVB12A AC010319.3 UBA52 LINC00906 NUDT19 ENSG00000267475 AC008555.1 ZNF527 ZNF571-AS1 MAP4K1 EIF3K SIRT2 NFKBIB DYRK1B GEMIN7 PLA2G4C SYNGR4 TMEM143 DBP SEC1P FTL LOC105372435 TBC1D17 AKT1S1 VRK3
ENSG00000287001 AC008655.2 C19orf48P KLKP1 ZNF331 AC010327.8 ZNF550 RPS5 MIR4754 YWHAQ PDIA6 E2F6 PUM2 FOSL2 ALK BIRC6 COX7A2L MCFD2 NRXN1 RTN4 PNPT1 XPO1 FAM161A TMEM17 AC012368.1
RAB1A PPP3R1 AC017083.1 LINC01816 NAGK AC007881.3 MCEE MPHOSPH10 SLC4A5 PCGF1 EIF2AK3 RPIA ZNF514 ZNF2 ENSG00000289685 TSGA10 LIPT1 ENSG00000273155 MITD1 MRPL30 REV1 MRPS9 MRPS9-AS2 SULT1C2 ENSG00000278962
SLC20A1 ENSG00000237753 TMEM185B FAM168B CCNT2 ENSG00000224043 AC013265.1 AC079248.1 ORC4 MBD5 RIF1 WDSUB1 LINC02478 EIF3EP2 METAP1D WIPF1 AC010894.3 AC093911.1 NCKAP1 ZC3H15 ITGAV HIBCH NAB1 AC006460.2 TMEFF2
SF3B1 SATB2 TMEM237 AC007279.2 CDK15 AC009498.1 PIKFYVE KANSL1L AC006994.2 LOC100420775 PECR TMEM169 USP37 CNOT9 TTLL4 RETREG2 ABCB6 DOCK10 LINC00471 ENSG00000237126 D2HGDH AC114730.1 NRSN2-AS1 TRIB3 PCED1A
VPS16 RNF24 SLC23A2 AL121892.1 SNX5 MGME1 DTD1 LINC00652 LCDR XRN2 AL117332.1 LINC01431 CBFA2T2 NCOA6 TRPC4AP CNBD2 AL035420.1 NORAD EPB41L1 ZHX3 PARD6B ADNP ADNP-AS1 AC006076.1 BCAS1
STX16 STX16-NPEPL1 BIRC7 TCEA2 C21orf91 APP APP-DT KRTAP19-1 EVA1C IFNAR1 ENSG00000289238 ENSG00000237945 LOC124905013 BRWD1 ENSG00000255568 HMGN1 LCA5L SH3BGR MIR6508 ENSG00000237864 RRP1 AATBC C21orf58 HDHD5 HDHD5-AS1
AC007666.2 HIRA MRPL40 COMT TANGO2 SNAP29 PI4KA YPEL1 MAPK1 ENSG00000227710 GUSBP11 ENSG00000290440 HPS4 SRRD MIATNB XBP1 Z93930.2 PES1 TCN2 RNF185 MIR3928 SFI1 Z82244.2 POLR2F C22orf23
POLR2F-AS1 PDGFB TNRC6B SLC25A17 ENSG00000235513 CENPM WBP2NL LINC01315 EFCAB6 EFCAB6-DT PARVB AC090044.1 SETMAR LOC124906209 BHLHE40 BHLHE40-AS1 ARL8B AC037193.1 VGLL4 TBC1D5 LOC105376975 NR1D2 NKIRAS1 NGLY1 FBXL2
LOC124909362 PDCD6IP PDCD6IP-DT MIR26A1 FYCO1 UCN2 WDR6 GPX1 RHOA GMPPB RBM6 UQCC5 SPATA12 ENSG00000174840 AC092418.2 FHIT PRICKLE2-AS3 MAGI1 PDZRN3 PDZRN3-AS1 ENSG00000278934 ROBO2 ROBO1 RNU6-865P CBLB
ENSG00000288848 NEPRO-AS1 GOLGB1 ENSG00000288868 PARP15 ADCY5 ENSG00000280053 ACAD9 ACAD9-DT DNAJC13 TMEM108 BFSP2-AS1 ANAPC13 CEP63 ENSG00000288700 ENSG00000289632 ZBTB38 ATR CPB1 GYG1 ENSG00000289086 MBNL1 ENSG00000240875 CCNL1 GFM1
MFSD1 AC080013.5 PHC3 ENSG00000289233 RPL22L1 AC084211.1 RNU6-1105P GPS2P2 LPP LPP-AS2 ENSG00000223986 ATP13A3 ENSG00000233058 ENSG00000231770 AC090505.2 ACAP2 TNK2 ENSG00000224614 DLG1 DLG1-AS1 RUBCN FYTTD1 CTBP1 CC2D2A PPARGC1A
PI4K2B SEPSECS ENSG00000281501 TEC EXOC1 UBA6 MOB1B MOB1B-AS1 MTHFD2L AC093677.2 CCNG2 HERC5 ENSG00000241103 EIF4E AC019131.1 CYP2U1-AS1 AC106864.1 ANK2 SYNPO2 AC053545.1 MFSD8 ABHD18 MIR3139 C4orf46 TMEM192
MIR4276 WDR17 ACSL1 MIR3945HG MRPL36 RN7SKP73 ICE1-DT NSUN2 SRD5A1 ZFR RAI14 OXCT1 CCL28 ANKRD55 DIMT1 PIK3R1 CDK7 ANKRA2 UTP15 HEXB ZBED3 ZBED3-AS1 PDE8B ARSB CCNH
AC123595.1 AC123595.2 ARSK SKIC3 RFESD SLC25A46 WDR36 AC008572.1 NREP APC SNX2 ZNF608 LINC02863 RAD50 GDF9 UQCRQ ENSG00000288758 SEC24A SAR1B CAMLG ENSG00000120709 CDC25C ENSG00000280987 CYSTM1 EIF4EBP3
ENSG00000288892 DIAPH1 ENSG00000228737 AFAP1L1 SLC26A2 ENSG00000254333 LARP1 FAXDC2 CREBRF BOD1 KIAA1191 RNF44 LMAN2 ENSG00000260239 SSR1 MCUR1 FAM8A1 ENSG00000286885 NHLRC1 ENSG00000286819 Z98745.2 ABCF1 ENSG00000290047 UQCC2 KCTD20
PXT1 ENSG00000204110 TAF8 ZNF318 ENSG00000287055 HSP90AB1 GCLC LMBRD1 EEF1A1 SNHG5 CNR1 RRAGD ANKRD6 PNISR ENSG00000228506 LIN28B OSTM1 SNX3 ENSG00000286562 MAN1A1 AL078600.1 RNF146 ECHDC1 LINC01013 STX7
LINC03002 ABRACL ENSG00000234147 FUCA2 RAB32 AKAP12 TFB1M Z97205.2 MAFK AC074389.3 AC072054.1 RNF216P1 CYTH3 ZNF316 CRPPA AC006482.1 SNHG26 NUP42 IGF2BP3 CBX3 HNRNPA2B1 SKAP2 CPVL ENSG00000235669 CHN2
ENSG00000196295 GARS1 KBTBD2 FKBP9 MATCAP2 ANLN YAE1-DT YAE1 SUGCT-AS1 AC005537.1 UBE2D4 OGDH LOC730338 TNS3 C7orf57 EGFR MRPS17 GUSBP12 RABGEF1P1 EIF4H CROT TP53TG1 ENSG00000273623 ENSG00000276185 RUNDC3B
DBF4 SLC25A40 ASNS GJC3 AC004522.3 MCM7 AP4M1 POP7 SERPINE1 LHFPL3-AS1 SRPK2 EFCAB10 PRKAR2B DNAJB9 THAP5 IFRD1 TES ENSG00000279086 ENSG00000004866 ENSG00000289434 CCDC136 AC011005.4 CHCHD3 RNU6-92P AC008154.1
CALD1 KDM7A KDM7A-DT ZNF783 ENSG00000288997 ATP6V0E2 ATP6V0E2-AS1 ENSG00000289052 PRKAG2-AS2 ESYT2 ENSG00000248538 ENSG00000253695 PINX1 DLC1 ASAH1 ENSG00000245281 REEP4 POLR3D MIR320A ELP3 UBXN8 AC091182.2 AC137579.1 ERLIN2 LOC102723701
TACC1 KAT6A FNTA ENSG00000253330 MRPL15 ASPH MIR4470 PDE7A SGK3 HNF4G E2F5 AC011773.1 ENSG00000260493 OSGIN2 NDUFAF6 PTDSS1 NACA4P NCALD AC025370.1 KLHL38 ENSG00000253111 ENSG00000253438 PVT1 OC90 ZFAT-AS1
ENSG00000276140 ENSG00000277732 AC083843.2 ENSG00000289405 PLEC KANK1 JAK2 AL354707.1 LURAP1L-AS1 SNAPC3 CNTLN GALT ENSG00000258728 RUSC2 CLTA SLC25A51 RNU6-765P KLF9 ABHD17B C9orf85 PCA3 VPS13A VPS13A-AS1 PSAT1 ENSG00000289214
ISCA1 PTPDC1 AL359710.1 ENSG00000255145 STX17 MSANTD3 AL359182.1 UGCG MEGF9 GSN TTLL11 RBM18 MRRF ENSG00000229582 AL161731.1 EEIG1 SET MIGA2 LINC01503 LOC124900275 GTF3C4 DDX31 TSC1 GFI1B MIR548AW
RALGDS SLC2A6 UAP1L1 PPEF1 GK DDX3X SYN1 SUV39H1 NUDT10 KANTR AL591212.1 LINC01278 TAF1 INGX PGK1 ATP7A ENSG00000248503 TIMM8A BEX4 TCEAL8 BEX3 TCEAL4 PLS3-AS1 LINC01285 STEEP1
CUL4B ATP6AP1 ATP6AP1-DT RPS4Y1 AC006040.1 UTY ENSG00000272438 KLHL17 ISG15 HES4 AL645608.1 AGRN C1orf159 ACAP3 PUSL1 AURKAIP1 MRPL20 VWA1 ATAD3B ATAD3A TMEM240 SSU72 SSU72-AS1 CDK11B FO704657.1
GNB1-DT TMEM52 FAAP20 AL590822.1 SKI TTC34 MEGF6 TPRG1L AL513320.1 LRRC47 CEP104 DFFB C1orf174 LINC01134 MIR4689 NPHP4 ACOT7 AL031848.2 NOL9 TAS1R1 KLHL21 DNAJC11 CAMTA1 ENSG00000237436 AL359881.3
PER3 PARK7 RERE ENO1 ENO1-AS1 GPR157 ENSG00000289914 MIR34AHG LNCTAM34A RNA5SP40 LINC02606 SLC25A33 CTNNBIP1-AS1 LZIC NMNAT1 AL357140.2 KIF1B PGD SRM EXOSC10 ENSG00000230337 MTOR C1orf167 MFN2 AL096840.2
MIIP DHRS3 ENSG00000288927 PRDM2 KAZN AL357873.1 TMEM51 TMEM51-AS1 EFHD2 LOC124903852 CASP9 DDI2 SPEN SPEN-AS1 ZBTB17 FBXO42 SZRD1 NECAP2 CROCCP3 BX284668.6 ENSG00000290122 MFAP2 AL049569.1 SDHB ACTL8
ENSG00000280222 UBR4 EMC1-AS1 MRTO4 EMC1 AKR7L SLC66A1 AKR7A2 ENSG00000158747 MICOS10 MICOS10-DT ENSG00000270136 UBXN10 PLA2G2C DDOST RNU7-200P NBPF3 ALPL RAP1GAP HSPG2 C1QB LACTBL1 KDM1A TEX46 LUZP1
HTR1D ASAP3 E2F2 MDS2 ELOA GALE SRSF10 MYOM3 RCAN3 SYF2 AL031432.4 ENSG00000284657 TMEM50A SELENON MTFR1L AL020996.1 AUNIP AL033528.2 ENSG00000223624 PAFAH2 SLC30A2 AL391650.2 PDIK1L ZNF593 C1orf232
UBXN11 CD52 LIN28A HMGN2 MIR1976 ZDHHC18 NUDC TENT5B TMEM222 MAP3K6 WASF2 FGR IFI6 FAM76A AL020997.5 RPA2 SMPDL3B XKR8 AL512288.1 EYA3 ATP5IF1 ENSG00000290123 ENSG00000270605 SESN2 PHACTR4
RCC1 SNHG3 SNORA73A ENSG00000231468 TRNAU1AP SNHG12 SNORA16A TAF12 ENSG00000229388 GMEB1 ENSG00000289291 SRSF4 MECR ENSG00000270927 MATN1-AS1 LOC400748 PUM1 NKAIN1 FABP3 ENSG00000284543 AL354919.2 PTP4A2 LOC128031832 AL136115.3 KPNA6
TXLNA CCDC28B FAM167B HDAC1 MARCKSL1 AL109945.1 BSDC1 SYNC S100PBP YARS1 ENSG00000278966 AK2 TRIM62 AL513327.3 MIR3605 PHC2 ENSG00000233246 CSMD2-AS1 C1orf94 GJB3 DLGAP3 TMEM35B ENSG00000284773 SFPQ ZMYM4
NCDN KIAA0319L TFAP2E PSMB2 C1orf216 CLSPN AGO4 AGO3 AL139286.2 ADPRS MAP7D1 STK40 OSCP1 GRIK3 MEAF6 GNL2 AL513220.1 RSPO1 AIRIM MANEAL YRDC C1orf122 MTF1 ENSG00000230955 INPP5B
SF3A3 NDUFS5 PABPC4 HPCAL4 LOC130932201 TRIT1 COL9A2 SMAP2 ZFP69B ZFP69B-DT RIMS3 NFYC ENSG00000272145 SCMH1 AC093151.8 ENSG00000287587 FOXJ3 PPIH P3H1 C1orf50 ENSG00000283580 ATP6V0CP4 SLC2A1 SLC2A1-DT CFAP144
ELOVL1 ENSG00000288772 MED8 SZT2 HYI HYI-AS1 PTPRF ST3GAL3 ENSG00000236200 IPO13 ENSG00000288573 CCDC24 SLC6A9 LOC107984948 RPS8 AL592166.1 SNORD55 PLK3 EIF2B3 LINC01144 HPDL TOE1 MUTYH TESK2 ENSG00000288208
MMACHC CCDC163 MAST2 PIK3R3 RAD54L LRRC41 UQCRH NSUN4 FAAH MKNK1 MOB3C EFCAB14-AS1 STIL CMPK1 FOXD2-AS1 TRABD2B SPATA6 AGBL4 ELAVL4 LINC02808 ENSG00000290102 EPS15 EPS15-AS1 OSBPL9 NRDC
TXNDC12 BTF3L4 ZFYVE9 ORC1 PRPF38A TUT4 SHISAL2A ZYG11B SCP2 ENSG00000227644 CPT2 LRP8 GLIS1 NDC1 IFT25 LRRC42 AL357673.2 MRPL37 CYB5R5 ACOT11 TTC4 CIMAP2 PCSK9 USP24 PLPP3
DAB1 OMA1 AL035411.3 MYSM1 JUN LOC101926907 ENSG00000290013 LINC02777 FGGY HSD52 C1orf87 NFIA-AS2 USP1 ATG4C RPSAP65 LINC00466 FOXD3 FOXD3-AS1 MIR6068 ALG6 ITGB3BP EFCAB7 RAVER2 ENSG00000234784 LINC01359
AL357078.2 JAK1 ENSG00000288804 AK4 LEPR LEPROT AC119800.1 SGIP1 DNAI4 MIER1 ENSG00000289394 IL12RB2 SERBP1 GADD45A GNG12 AL691520.1 LRRC7 LRRC40 SRSF11 AL353771.1 ANKRD13C ANKRD13C-DT AL513166.1 LRRIQ3 FPGT
FPGT-TNNI3K AC099786.3 ACADM ENSG00000230863 ENSG00000181227 RABGGTB PIGK ENSG00000289212 AK5 AL353651.1 AC098657.2 ENSG00000233008 TTLL7 ENSG00000249237 ENSG00000240520 RPF1 SPATA1 GNG5 LPAR3 MCOLN2 SYDE2 CCN1 ZNHIT6 COL24A1 ODF2L
SH3GLB1 CLCA4-AS1 HS2ST1 LINC01140 LMO4 ENSG00000286758 PKN2 KYAT3 RBMXL1 LRRC8B LRRC8C LRRC8C-DT ENSG00000271949 LRRC8D ENSG00000272931 AL391497.1 ZNF326 ENSG00000228175 ENSG00000287372 LINC02609 LINC02788 ENSG00000225446 ZNF644 TGFBR3 EPHX4
ENSG00000289483 RPAP2 GLMN RPL5 DIPK1A ENSG00000289544 TMED5 CCDC18 DR1 ENSG00000223745 BCAR3 MIR760 AL049796.1 DNTTIP2 GCLM ARHGAP29 ABCD3 AC118469.2 ALG14 TLCD4 TLCD4-RWDD3 PTBP2 ENSG00000230718 DPYD MIR137HG
MIR137 MIR2682 ENSG00000288810 PLPPR4 AGL SLC35A3 AC118553.1 ENSG00000283761 SLC71A1 ENSG00000288826 TRMT13 SASS6 LRRC39 EXTL2 SLC30A7 DPH5 DPH5-DT ENSG00000271578 COL11A1 PRMT6 NTNG1 ENSG00000289612 VAV3 ENSG00000226822 SLC25A24
AL359258.2 ENSG00000280186 RPL7L1P21 HENMT1 AL160171.1 STXBP3 AKNAD1 SPATA42 GPSM2 CLCC1 WDR47 TAF13 TMEM167B TMEM167B-DT AL356488.2 SCARNA2 CFAP276 SARS1 SORT1 PSMA5 SYPL2 AMIGO1 GNAI3 ENSG00000290117 AMPD2
GNAT2 GSTM4 GSTM2 CSF1 AHCYL1 STRIP1 LOC105378895 AL355990.2 ENSG00000273373 LAMTOR5 LAMTOR5-AS1 KCNA10 CD53 LRIF1 AL360270.3 WDR77 ATP5PB RAP1A WNT2B LINC01356 ENSG00000224167 LRIG2 LRIG2-DT MAGI3 PHTF1
RSBN1 AL137856.1 TRIM33 BCAS2 CSDE1 LOC112268234 LOC124904669 RNU6-817P ATP1A1-AS1 CD58 FTH1P22 RNA5SP55 TTF2 TRIM45 MAN1A2 WARS2 WARS2-AS1 AL359915.1 LINC01780 ZNF697 PHGDH RNVU1-15 CD160 NUDT17 ENSG00000244619
PEX11B GNRHR2 LIX1L TXNIP CHD1L BCL9 ACP6 RNVU1-2 MIR6077 H2BC21 BOLA1 OTUD7B VPS45 ENSG00000285184 ANP32E CA14 AC242988.1 CIART ENSG00000289041 PRPF3 TARS2 ECM1 FALEC ADAMTSL4 MCL1
LOC107985203 ENSA LOC112268239 SETDB1 C1orf56 SEMA6C ENSG00000289288 ZNF687 ZNF687-AS1 RFX5 RFX5-AS1 PSMB4 SNX27 AL391335.1 TDRKH TDRKH-AS1 THEM4 S100A10 AL450992.1 LCE2A LCE1A S100A6 S100A2 S100A16 SNAPIN
ILF2 GATAD2B SLC39A1 CREB3L4 AL358472.3 JTB JTB-DT MIR5698 TPM3 MIR190B ATP8B2 IL6R TDRD10 SHE CHRNB2 LOC107985206 PBXIP1 PYGO2 ENSG00000271380 FLAD1 LENEP ADAM15 EFNA3 EFNA1 SLC50A1
DPM3 TRIM46 KRTCAP2 THBS3-AS1 MIR92B FDPS RUSC1 RUSC1-AS1 ASH1L ASH1L-AS1 ENSG00000203761 LOC124904686 ARHGEF2 ARHGEF2-AS1 SSR2 LOC105371729 LAMTOR2 UBQLN4 LMNA SLC25A44 TMEM79 SMG5 TSACC CCT3 AL139130.1
MEF2D NAXE BCAN ENSG00000272068 NES CRABP2 HDGF LRRC71 RN7SL612P KIRREL1 LINC01704 IFI16 ENSG00000231100 ENSG00000276632 DUSP23 TAGLN2 AL121987.1 ATP1A4 DCAF8 DCAF8-DT PFDN2 NIT1 UFC1 PPOX ENSG00000290115
B4GALT3 NDUFS2 NR1I3 SDHC HSPA6 FCRLA FCRLB DUSP12 ATF6 ATF6-DT OLFML2B ENSG00000254706 SPATA46 UAP1 ENSG00000259788 DDR2 RGS5 LRRC52-AS1 MGST3 ALDH9A1 ENSG00000215838 TMCO1 ENSG00000224358 UCK2 MIR3658
FAM78B POGK POU2F1 ENSG00000272205 CD247 AL359962.3 CREG1 RCSD1 AL031733.2 MPZL1 MPC2 DCAF6 SFT2D2 ENSG00000227722 ENSG00000285622 ATP1B1 BLZF1 NME7 KIFAP3 ENSG00000224896 GORAB GORAB-AS1 ENSG00000231424 VAMP4 METTL13
DNM3 MIR3120 MIR214 SUCO PRDX6 ANKRD45 ENSG00000285777 DARS2 CENPL ZBTB37 GAS5 RC3H1 RC3H1-DT RABGAP1L RABGAP1L-DT ENSG00000289425 CACYBP LOC105371622 MRPS14 KIAA0040 ENSG00000260990 COP1 ENSG00000236021 CRYZL2P RASAL2
RASAL2-AS1 AL137796.1 ENSG00000273062 SNORA63 ENSG00000289432 FAM20B TOR3A AXDND1 ENSG00000261831 CEP350 AL353708.1 AL390718.1 LHX4 IER5 ENSG00000289589 LINC01732 AL355482.1 RGS16 LINC01686 NPL DHX9 ENSG00000287808 SMG7-AS1 COLGALT2 TSEN15
C1orf21 C1orf21-DT ENSG00000285847 ENSG00000286378 RNF2 SWT1 TRMT1L IVNS1ABP ENSG00000273004 HMCN1 PTGS2 ENSG00000273129 PLA2G4A LINC01036 AL136987.1 ZNF101P2 RO60 UCHL5 GLRX2 CDC73 B3GALT2 AL357793.1 ZBTB41 ENSG00000290127 DENND1B
NEK7 ENSG00000229989 DDX59 DDX59-AS1 CAMSAP2 GPR25 LOC101929305 PKP1 LAD1 AC119427.1 CSRP1 NAV1 IPO9 IPO9-AS1 TIMM17A GPR37L1 ARL8A ENSG00000228288 AC098934.4 RABIF ADIPOR1 CYB5R1 TMEM183A LINC01353 PRELP
SNRPE AL592146.2 AL592114.3 PPP1R15B ENSG00000288934 MDM4 DSTYK ENSG00000225063 NUAK2 CDK18 SLC41A1 ENSG00000286619 RASSF5 DYRK3 DYRK3-AS1 IL20 PFKFB2 YOD1 CD55 CR2 CR1L CD46P1 CD46 PLXNA2 LAMB3
G0S2 TRAF3IP3 C1orf74 UTP25 SYT14 HHAT AL034351.3 RCOR3 TRAF5 SLC30A1 ENSG00000288738 PPP2R5A LINC02608 PACC1 AC092803.1 AC092803.4 ENSG00000237980 FLVCR1 FLVCR1-DT VASH2 SMYD2 CENPF KCTD3 GPATCH2 SPATA17
RRP15 TGFB2 ENSG00000232480 LINC02869 ENSG00000228536 EPRS1 IARS2 SNX2P1 HLX ENSG00000289142 DUSP10 AL356108.1 AL513314.1 TAF1A TAF1A-AS1 MIA3 DISP1 CAPN2 TP53BP2 ENSG00000288999 RN7SKP49 WDR26 LBR ENAH ENSG00000289602
SRP9 PYCR2 ENSG00000255835 LEFTY2 SDE2 ENSG00000289341 MIXL1 ENSG00000289348 ENSG00000287627 STUM PSEN2 ENSG00000288674 ZNF678 SNAP47 JMJD4 ARF1 MRPL55 IBA57 IBA57-DT OBSCN-AS1 LOC101927401 TRIM11 AL139288.1 H2AC25 H2BC26
RNF187 ENSG00000279306 RNA5SP19 RAB4A RAB4A-AS1 CCSAP ENSG00000288862 NUP133 ENSG00000223635 ABCB10 URB2 TAF5L GALNT2 PGBD5 LOC124904544 COG2 TRIM67-AS1 TSNAX TSNAX-DT TSNAX-DISC1 ENSG00000287856 DISC1 SIPA1L2 MAP10 PCNX2
ENSG00000251508 RNU4-77P COA6 COA6-AS1 TARBP1 LOC124900421 ENSG00000289057 IRF2BP2 LINC01132 ENSG00000289377 TBCE LOC124904559 B3GALNT2 GNG4 LYST AL139161.1 ENSG00000229291 NID1 GPR137B ERO1B EDARADD AL359921.2 ACTN2 MTR RPL35P1
GREM2 FH EXO1 ENSG00000288723 MAP1LC3C ADSS2 CATSPERE DESI2 COX20 BX323046.2 HNRNPU BX323046.1 DRC8 ENSG00000272195 CHCHD4P5 TFB2M CNST SCCPDH ZNF669 ENSG00000286747 LINC02897 ZNF496 ZNF496-DT ENSG00000289728 OR2B11
ENSG00000242529 SH3BP5L MIR3124 ZNF672 ZNF692 ZNF692-DT ZMYND11 DIP2C LARP4B LARP4B-DT GTPBP4 AL359878.1 IDI1 ADARB2-AS1 ENSG00000234556 AL713851.2 AL731533.1 LOC124902532 PFKP PITRM1 AL139280.2 ENSG00000289882 KLF6 ENSG00000288755 LINC02639
ENSG00000226005 AC025822.2 LINC00705 AKR1E2 NET1 CALML3 AL732437.1 ASB13 TASOR2 GDI2 AL596094.1 IL15RA PFKFB3 PFKFB3-AS1 ENSG00000289934 PRKCQ PRKCQ-AS1 LOC105376387 ENSG00000235141 ENSG00000230121 KIN ATP5F1C AC025946.1 ENSG00000279575 ENSG00000228027
CELF2 USP6NL USP6NL-AS1 ECHDC3 PROSER2 ENSG00000289920 UPF2 SEC61A2 CAMK1D ENSG00000289395 ENSG00000235763 MCM10 PHYH SEPHS1 ENSG00000289585 FAM107B CDNF HSPA14 MSANTD7 DCLRE1C MEIG1 RPP38 RPP38-DT MINDY3 PTER
C1QL3 AL353576.1 RSU1 LOC105376435 TRDMT1 VIM STAM STAM-DT NSUN6 ARL5B NEBL ENSG00000231920 MIR1915HG MIR1915 SKIDA1 AL358780.1 MLLT10 BMI1 AL158211.3 LOC124902392 ARHGAP21 PRTFDC1 AL512598.1 ENSG00000285859 LINC01516
ENSG00000274242 ENSG00000236894 ABI1 FAM238C ANKRD26 ACBD5 AL160291.1 RAB18 MPP7 ENSG00000282996 LOC124902596 WAC ENSG00000254635 RNU6-1067P SVIL MAP3K8 ENSG00000289874 AL590068.1 ZNF438 AL359546.1 LOC124906892 ENSG00000289412 KIF5B CCDC7 ENSG00000286409
ITGB1 ITGB1-DT ENSG00000226386 CUL2 CREM AL392046.1 CCNY ENSG00000271335 ZNF248 ENSG00000236514 ZNF33A ENSG00000259869 FXYD4 ENSG00000230555 ZNF487 ZNF239 ZNF32 RASSF4 TMEM72-AS1 AL353801.3 ZFAND4 NCOA4 ZNF488 MAPK8 TMEM273
TIMM23B-AGAP6 TIMM23B PARG ASAH2 PRKG1 DKK1 CISD1 IPMK UBE2D1 TFAM BICC1 FAM13C RHOBTB1 LOC107984236 LINC00845 ENSG00000233643 ARID5B RTKN2 ADO AC067751.1 EGR2 JMJD1C ENSG00000224412 REEP3 ENSG00000234102
HNRNPH3 PBLD RUFY2 DNA2 SLC25A16 TET1 DDX50 DDX21 HK1 NEUROG3 LOC101929021 FAM241B COL13A1 AIFM2 SAR1A PPA1 SGPL1 ENSG00000289738 PCBD1 MIR7152 PSAP ENSG00000289592 DDIT4 DDIT4-AS1 SNX19P4
MCU MRPS16 ENSG00000227540 PPP3CB PPP3CB-AS1 AC073389.1 ZSWIM8 CAMK2G VCL KAT6B VDAC2 LRMDA AC010997.2 ENSG00000225652 KCNMA1 POLR3A RPS24 ZMIZ1-AS1 PPIF ZCCHC24 RPS12P18 ENSG00000235924 ENSG00000224760 MAT1A NRG3
AL096706.1 GHITM AL603756.1 GPR15LG CERNA2 TNPO1P1 AL844892.2 LOC124902473 WAPL WAPL-DT ENSG00000271880 ENSG00000272734 AL136982.7 MINPP1 ENSG00000286445 ATAD1 CFL1P1 STAMBPL1 FAS ACTA2 CH25H LIPA IFIT5 SLC16A12-AS1 KIF20B
